Phenotype: Elevated circulating alpha-fetoprotein concentration
Species: Homo sapiens
Database: Human Phenotype Ontology gene annotations
Description: The concentration of alpha-fetoprotein in the blood circulation is above the upper limit of normal.
Identifier: HP:0006254
Synonyms: Elevated alpha-fetoprotein concentration; Elevated alpha-fetoprotein level; Elevated alpha-fetoprotein level in blood; Increased alpha-fetoprotein concentration; Increased alpha-fetoprotein level; Increased alpha-fetoprotein level in blood
Parent terms: is a Abnormal circulating alpha-fetoprotein concentration

Genes with this phenotype in their diseases (27):
- PIK3R5 (phosphoinositide-3-kinase regulatory subunit 5): Spinocerebellar ataxia with axonal neuropathy type 2 (ORPHA:64753, frequent); ataxia with oculomotor apraxia type 3 (OMIM:615217, 4/4)
- EARS2 (glutamyl-tRNA synthetase 2, mitochondrial): leukoencephalopathy-thalamus and brainstem anomalies-high lactate syndrome (OMIM:614924, 1/1)
- ZBTB20 (zinc finger and BTB domain containing 20): Primrose syndrome (OMIM:259050, 5/5)
- MPV17 (mitochondrial inner membrane protein MPV17): mitochondrial DNA depletion syndrome 6 (hepatocerebral type) (OMIM:256810, 4/6)
- FGFR3 (fibroblast growth factor receptor 3): Testicular Germ Cell Tumor (OMIM:273300)
- KIT (KIT proto-oncogene, receptor tyrosine kinase): Testicular Germ Cell Tumor (OMIM:273300)
- PIGN (phosphatidylinositol glycan anchor biosynthesis class N): Multiple congenital anomalies-hypotonia-seizures syndrome (ORPHA:280633, occasional)
- SLC25A13 (solute carrier family 25 member 13): Neonatal intrahepatic cholestasis due to citrin deficiency (ORPHA:247598, very frequent)
- MAD2L2 (mitotic arrest deficient 2 like 2): Fanconi anemia complementation group V (OMIM:617243, 1/1)
- SETX (senataxin): Spinocerebellar ataxia with axonal neuropathy type 2 (ORPHA:64753, frequent); spinocerebellar ataxia, autosomal recessive, with axonal neuropathy 2 (OMIM:606002, 43/43)
- NR1H4 (nuclear receptor subfamily 1 group H member 4): cholestasis, progressive familial intrahepatic, 5 (OMIM:617049, 4/4)
- RNF168 (ring finger protein 168): RIDDLE syndrome (ORPHA:420741, very frequent)
- KIF12 (kinesin family member 12): cholestasis, progressive familial intrahepatic, 8 (OMIM:619662, 2/3)
- MET (MET proto-oncogene, receptor tyrosine kinase): Pediatric hepatocellular carcinoma (ORPHA:33402, very frequent)
- FLI1 (Fli-1 proto-oncogene, ETS transcription factor): Peripheral primitive neuroectodermal tumor (ORPHA:370348, very rare)
- PEX6 (peroxisomal biogenesis factor 6): Autosomal recessive spinocerebellar ataxia-blindness-deafness syndrome (ORPHA:95433, frequent)
- DGUOK (deoxyguanosine kinase): mitochondrial DNA depletion syndrome 3 (hepatocerebral type) (OMIM:251880, 19/19)
- BCL10 (BCL10 immune signaling adaptor): Testicular Germ Cell Tumor (OMIM:273300)
- PKD2 (polycystin 2, transient receptor potential cation channel): polycystic kidney disease 2 (OMIM:613095, 1/1)
- NGLY1 (N-glycanase 1): congenital disorder of deglycosylation 1 (OMIM:615273, 3/5)
- CTNNB1 (catenin beta 1): Pediatric hepatocellular carcinoma (ORPHA:33402, very frequent)
- AFP (alpha fetoprotein): hereditary persistence of alpha-fetoprotein (OMIM:615970)
- ATM (ATM serine/threonine kinase): ataxia telangiectasia (OMIM:208900, 2/2)
- FOCAD (focadhesin): liver disease, severe congenital (OMIM:619991, 6/14)
- PNKP (polynucleotide kinase 3'-phosphatase): ataxia - oculomotor apraxia type 4 (OMIM:616267, 5/9)
- STK11 (serine/threonine kinase 11): Testicular Germ Cell Tumor (OMIM:273300)
- FAH (fumarylacetoacetate hydrolase): tyrosinemia type I (OMIM:276700)

Genes in whose patients this phenotype was looked for and not seen (1):
- THPO (thrombopoietin): congenital amegakaryocytic thrombocytopenia 2 (OMIM:620481, 0/1)
